GAD Gene-Disease Associations
Organism: Homo sapiens
Source: Harmonizome
Gene-disease associations curated from genetic association studies

lung diseases; resp distress syndrome neonatal; respiratory distress syndrome, newborn: SFTPA1, SFTPA2, SFTPB, SFTPD
  disease cluster belonging to disease group unknown (Genetic Association Database)
asthma; bronchiolitis;: TNF
  disease cluster belonging to disease group immune (Genetic Association Database)
atrioventricular block; death, sudden; syncope; torsades de pointes: KCNE1, KCNE2, KCNH2, KCNQ1, SCN5A
  disease cluster belonging to disease group cardiovascular (Genetic Association Database)
cardiovascular diseases; diabetes mellitus, type 2; hypercholesterolemia; hyperlipidemias; hypertension; obesity: APOE
  disease cluster belonging to disease group cardiovascular (Genetic Association Database)
carcinoma, hepatocellular; hepatitis c, chronic; lcc - liver cell carcinoma; liver neoplasms: IL1B, IL1RN, MMP1, MMP3, MMP9, TGFB1
  disease cluster belonging to disease group cancer (Genetic Association Database)
diabetes, type 1; nephropathy in other diseases: CYBA, VEGFA
  disease cluster belonging to disease group immune (Genetic Association Database)
carcinoma, hepatocellular; hemochromatosis; lcc - liver cell carcinoma; liver neoplasms: HFE
  disease cluster belonging to disease group cancer (Genetic Association Database)
schizophrenia; brain atrophy: BDNF
  disease cluster belonging to disease group psych (Genetic Association Database)
heart septal defects, ventricular; hypertension, pulmonary: SLC6A4
  disease cluster belonging to disease group cardiovascular (Genetic Association Database)
congenital heart defects; coronary disease; coronary heart disease; heart defects, congenital: MTHFR
  disease cluster belonging to disease group developmental (Genetic Association Database)
carcinoma, squamous cell; cervical neoplasm; neovascularization, pathologic; squamous cell carcinoma; uterine cervical neoplasms: VEGFA
  disease cluster belonging to disease group cancer (Genetic Association Database)
autoimmune thyroid disease: CTLA4, TG, TSHR
  disease cluster belonging to disease group immune (Genetic Association Database)
liver cancer; cholangiocarcinoma: MYH1
  disease cluster belonging to disease group cancer (Genetic Association Database)
chuvash-type congenital polycythemia: VHL
  disease cluster belonging to disease group other (Genetic Association Database)
cd14 levels: CD14
  disease cluster belonging to disease group immune (Genetic Association Database)
albright hereditary osteodystrophy; pseudohypoparathyroidism: GNAS
  disease cluster belonging to disease group unknown (Genetic Association Database)
motor unit response: CNTF
  disease cluster belonging to disease group other (Genetic Association Database)
behcet syndrome; periodontitis; recurrence; stomatitis, aphthous: IL1A, IL1B
  disease cluster belonging to disease group immune (Genetic Association Database)
cholesterol, hdl; triglycerides; blood pressure, arterial: LPL
  disease cluster belonging to disease group metabolic (Genetic Association Database)
blood dioxin: CYP1A1
  disease cluster belonging to disease group other (Genetic Association Database)
salivary gland neoplasms: XRCC1
apoplexy; atrial septal defects; heart septal defects, atrial; stroke; thromboembolism: F2, F5
  disease cluster belonging to disease group cardiovascular (Genetic Association Database)
colonic neoplasms; tumor virus infections: TP53
  disease cluster belonging to disease group cancer (Genetic Association Database)
chronic renal failure; kidney failure, chronic; polycystic kidney, autosomal dominant: GNB3
  disease cluster belonging to disease group renal (Genetic Association Database)
cyp2a6 poor metabolizer phenotype: CYP2A
  disease cluster belonging to disease group metabolic (Genetic Association Database)
focal segmental glomsclerosis; glomerulosclerosis, focal segmental; nephrotic syndrome; recurrence: ACE
  disease cluster belonging to disease group unknown (Genetic Association Database)
breast cancer, familial: BRCA1, BRCA2
  disease cluster belonging to disease group cancer (Genetic Association Database)
cholesterol, ldl; insulin sensitivity; fatty acid: LIPE
  disease cluster belonging to disease group metabolic (Genetic Association Database)
aorta, abdominal: WDFY4
  disease cluster belonging to disease group cardiovascular (Genetic Association Database)
adrenal hyperplasia, congenital; cardiovascular diseases; congenital adrenal hyperplasia: CYP21A2
  disease cluster belonging to disease group cardiovascular (Genetic Association Database)
